Organism: Sus scrofa
Source: Gene Ontology annotations
Aspect: molecular function
Evidence codes: IBA biological aspect of ancestor; IEA electronic annotation

Genes annotated directly (2):
- DYNC2H1 (dynein cytoplasmic 2 heavy chain 1): contributes to, IEA | enables, IEA
- DYNC1H1 (dynein cytoplasmic 1 heavy chain 1): contributes to, IEA | enables, IEA

Genes annotated directly: enables, IEA (7):
DNAH3, DNAH8, DNAH10, DNAH7, DNAH2, DNAH5, DNAH14

Genes annotated directly: enables, IEA; IBA (6):
- DNAH1 (dynein axonemal heavy chain 1)
- DNAH11 (dynein axonemal heavy chain 11)
- DNAH12 (dynein axonemal heavy chain 12)
- DNAH17 (dynein axonemal heavy chain 17)
- DNAH6 (dynein axonemal heavy chain 6)
- DNAH9 (dynein axonemal heavy chain 9)

GO term: minus-end-directed microtubule motor activity
A motor activity that generates movement along a microtubule toward the minus end, driven by ATP hydrolysis.
Identifier: GO:0008569
Synonyms: ATP-dependent microtubule motor activity, minus-end-directed; ATP-dependent minus-end-directed microtubule motor activity; microtubule motor activity, minus-end-directed; minus-end-directed ATP-dependent microtubule motor activity
Parent terms: is a microtubule motor activity
